CSRNP1 (Homo sapiens): relations recorded in curated interaction databases

CSRNP1 interacts with AHDC1 (BioGRID) [PMID 33961781]; AQP1 (IntAct/BioGRID) [PMID 25416956]; ASPM (BioGRID) [PMID 33961781]; ELAVL1 (BioGRID) [PMID 19322201]; KANSL2 (BioGRID) [PMID 33961781]; MCRS1 (IntAct/BioGRID) [PMID 32296183, 33961781]; MYCBP2 (BioGRID) [PMID 33961781]; PPP1CA (IntAct/BioGRID) [PMID 22321011, 25416956, 26186194, 28514442, 32296183, 33961781]; PPP1CB (IntAct/BioGRID) [PMID 32296183, 33961781]; PPP1CC (IntAct/BioGRID) [PMID 21382349, 23080069, 25416956, 33961781]; PRPF18 (IntAct/BioGRID) [PMID 32296183]; SCAI (BioGRID) [PMID 33961781]; SHARPIN (BioGRID) [PMID 33961781]; TAF5L (BioGRID) [PMID 33961781]; TCEANC (IntAct/BioGRID) [PMID 25416956, 32296183]; TTLL5 (BioGRID) [PMID 33961781]; ZNF417 (IntAct/BioGRID) [PMID 25416956]; ZNF587 (IntAct/BioGRID) [PMID 25416956]; ZNF92 (BioGRID) [PMID 33961781].